positive regulation of mini excitatory postsynaptic potential
Gallus gallus, Gene Ontology annotations

Any process that increases the frequency, rate or extent of mini excitatory postsynaptic potential. Mini excitatory postsynaptic potential is a process that leads to a temporary increase in postsynaptic potential due to the flow of positively charged ions into the postsynaptic cell, induced by the spontaneous release of a single vesicle of an excitatory neurotransmitter into the synapse.

Identifier: GO:0061885
Parent terms: is a regulation of mini excitatory postsynaptic potential; is a positive regulation of excitatory postsynaptic potential
Regulates: positively regulates mini excitatory postsynaptic potential
Aspect: biological process
Evidence codes: IEA electronic annotation

Genes annotated directly (1):
- A0A8V0YDX3: involved in, IEA
